Organism: Xenopus tropicalis
Source: Gene Ontology annotations
Aspect: molecular function
Evidence codes: IBA biological aspect of ancestor

Genes annotated directly (2):
- rock1 (Rho-associated, coiled-coil containing protein kinase 1): enables, IBA
- rock2 (Rho-associated, coiled-coil containing protein kinase 2): enables, IBA

GO term: Rho-dependent protein serine/threonine kinase activity
Rho GTPase-dependent catalysis of the reaction: ATP + a protein = ADP + a phosphoprotein.
Identifier: GO:0072518
Synonyms: Rho-associated protein kinase activity; ROCK kinase activity
Parent terms: is a protein serine/threonine kinase activity
